TLE3 (Homo sapiens): relations recorded in curated interaction databases

TLE3 interacts with ACTA1 (IntAct/BioGRID) [PMID 28514442, 33961781]; AGFG2 (BioGRID) [PMID 37689310]; AHCY (BioGRID) [PMID 26344197]; AHCYL1 (BioGRID) [PMID 22939629]; AHDC1 (BioGRID) [PMID 37689310]; AKAP8 (BioGRID) [PMID 37689310]; AKAP8L (BioGRID) [PMID 37689310]; ALG13 (BioGRID) [PMID 29395067]; ALYREF (BioGRID) [PMID 22939629]; ANK3 (BioGRID) [PMID 37689310]; ANKRD40 (BioGRID) [PMID 37689310]; ANXA1 (IntAct) [PMID 23754495]; APEX1 (BioGRID) [PMID 28986522]; APP (BioGRID) [PMID 21832049]; AR (IntAct/BioGRID) [PMID 28611094, 33640491, 34585037]; ARCN1 (BioGRID) [PMID 22863883]; ARID1A (BioGRID) [PMID 37689310]; ARID1B (BioGRID) [PMID 37689310]; ARID2 (BioGRID) [PMID 37689310]; ARID5B (BioGRID) [PMID 37689310]; ARMC8 (BioGRID) [PMID 29911972]; ARNT (BioGRID) [PMID 37689310]; ASXL2 (BioGRID) [PMID 37689310]; ATE1 (BioGRID) [PMID 33961781]; ATF3 (BioGRID) [PMID 37689310].
TLE3 interacts with ATN1 (DIP/BioGRID) [PMID 25519132, 37689310]; ATP2A1 (IntAct/BioGRID) [PMID 28514442]; ATXN1 (BioGRID) [PMID 37689310]; ATXN1L (BioGRID) [PMID 37689310]; AUTS2 (IntAct/DIP/BioGRID) [PMID 25519132, 37689310]; BAP1 (BioGRID) [PMID 35446349]; BAZ2B (BioGRID) [PMID 37689310]; BCL11B (BioGRID) [PMID 37689310]; BCL9 (BioGRID) [PMID 37689310]; BCL9L (BioGRID) [PMID 37689310]; BCOR (BioGRID) [PMID 33722704, 37689310]; BCORL1 (BioGRID) [PMID 37689310]; BRCA2 (BioGRID) [PMID 37689310]; BRD4 (BioGRID) [PMID 35987950]; BRD8 (BioGRID) [PMID 37689310]; BRIP1 (BioGRID) [PMID 37689310]; C15orf39 (BioGRID) [PMID 37689310]; C4A (IntAct) [PMID 26153859]; CACTIN (BioGRID) [PMID 37689310]; CAPN7 (BioGRID) [PMID 35831314]; CBFB (BioGRID) [PMID 37689310]; CBL (BioGRID) [PMID 36470425]; CBLL1 (BioGRID) [PMID 37689310]; CCAR1 (BioGRID) [PMID 37689310]; CCNB1 (HPRD) [PMID 12397081].
TLE3 interacts with CCNF (BioGRID) [PMID 36114006]; CD2BP2 (BioGRID) [PMID 37689310]; CDK1 (HPRD) [PMID 12397081]; CDK12 (BioGRID) [PMID 37689310]; CEBPB (BioGRID) [PMID 37689310]; CECR2 (BioGRID) [PMID 37689310]; CHD6 (BioGRID) [PMID 37689310]; CHERP (IntAct/BioGRID) [PMID 32296183]; CIAO1 (IntAct/BioGRID) [PMID 24981860]; CIC (BioGRID) [PMID 37689310]; CLOCK (BioGRID) [PMID 37689310]; CNOT4 (BioGRID) [PMID 37689310]; COL1A1 (IntAct/BioGRID) [PMID 28514442, 33961781]; COPB1 (BioGRID) [PMID 22863883]; COPG1 (BioGRID) [PMID 22863883]; COPZ1 (BioGRID) [PMID 22863883]; CPSF7 (BioGRID) [PMID 37689310]; CREBBP (BioGRID) [PMID 26344197, 37689310]; CRTC2 (BioGRID) [PMID 37689310]; CRTC3 (BioGRID) [PMID 37689310]; CSNK2A1 (DIP) [PMID 25519132]; CSNK2A2 (DIP) [PMID 25519132]; CSNK2B (DIP) [PMID 25519132]; CSTF2 (IntAct/BioGRID) [PMID 32296183]; CTBP2 (BioGRID) [PMID 37689310].
TLE3 interacts with CTNNB1 (BioGRID) [PMID 29374067]; CUL4B (IntAct/BioGRID) [PMID 17041588, 35831314]; CUX1 (BioGRID) [PMID 37689310]; DCAF7 (DIP) [PMID 25519132]; DDB1 (BioGRID) [PMID 35831314]; DDX17 (BioGRID) [PMID 37689310]; DHPS (BioGRID) [PMID 37689310]; DOT1L (BioGRID) [PMID 37689310]; DUSP3 (BioGRID) [PMID 35831314]; EBF3 (BioGRID) [PMID 37689310]; EEF1A2 (IntAct/BioGRID) [PMID 28514442, 33961781]; EGR1 (BioGRID) [PMID 37689310]; EMSY (BioGRID) [PMID 37689310]; EN1 (IntAct/BioGRID) [PMID 33961781, 35140242]; EP300 (DIP/BioGRID) [PMID 25519132, 37689310]; ERG (IntAct/BioGRID) [PMID 35140242]; ESR1 (IntAct/BioGRID) [PMID 23403292, 26153859]; ESS2 (BioGRID) [PMID 37689310]; ETS1 (BioGRID) [PMID 37689310]; ETV6 (BioGRID) [PMID 37689310]; EYA2 (IntAct/BioGRID) [PMID 27880917]; EYA3 (BioGRID) [PMID 37689310]; FAM193A (BioGRID) [PMID 37689310]; FAM83H (BioGRID) [PMID 37689310]; FBRS (DIP/BioGRID) [PMID 25519132, 37689310].
TLE3 interacts with FBRSL1 (BioGRID) [PMID 37689310]; FBXO7 (BioGRID) [PMID 27503909]; FEV (IntAct/BioGRID) [PMID 35140242]; FGL1 (BioGRID) [PMID 26186194]; FIGN (BioGRID) [PMID 37689310]; FIGNL1 (BioGRID) [PMID 37689310]; FKBP5 (BioGRID) [PMID 26344197]; FLNA (BioGRID) [PMID 37689310]; FOXA1 (BioGRID) [PMID 27926873]; FOXA3 (IntAct/BioGRID) [PMID 25609649]; FOXB1 (IntAct/BioGRID) [PMID 25609649]; FOXC1 (BioGRID) [PMID 34551306]; FOXG1 (HPRD) [PMID 11238932]; FOXI1 (IntAct/BioGRID) [PMID 35140242]; FOXJ2 (BioGRID) [PMID 37689310]; FOXL1 (IntAct/BioGRID) [PMID 25609649, 35140242]; FOXQ1 (IntAct/BioGRID) [PMID 25609649, 35140242]; GATA1 (IntAct/BioGRID) [PMID 35140242]; GATA2 (IntAct/BioGRID) [PMID 35140242]; GATA3 (IntAct/BioGRID) [PMID 26153859, 35140242]; GCM1 (IntAct/BioGRID) [PMID 35140242]; GLI2 (BioGRID) [PMID 37689310]; GMEB2 (BioGRID) [PMID 37689310]; GOLGA2 (IntAct/BioGRID) [PMID 29568061, 34079125]; GPATCH1 (BioGRID) [PMID 37689310].
TLE3 interacts with GPATCH8 (BioGRID) [PMID 37689310]; GPS2 (BioGRID) [PMID 37689310]; GRHL2 (IntAct) [PMID 26153859]; GRN (BioGRID) [PMID 26186194, 33961781]; GSE1 (BioGRID) [PMID 37689310]; GSK3B (IntAct/BioGRID) [PMID 32707033]; H1-2 (BioGRID) [PMID 37689310]; H2AC1 (BioGRID) [PMID 28689657]; H3C1 (BioGRID) [PMID 28689657]; H3C10 (BioGRID) [PMID 28689657]; H3C11 (BioGRID) [PMID 28689657]; H3C12 (BioGRID) [PMID 28689657]; H3C2 (BioGRID) [PMID 28689657]; H3C3 (BioGRID) [PMID 28689657]; H3C4 (BioGRID) [PMID 28689657]; H3C6 (BioGRID) [PMID 28689657]; H3C7 (BioGRID) [PMID 28689657]; H3C8 (BioGRID) [PMID 28689657]; H4C1 (BioGRID) [PMID 28689657]; H4C11 (BioGRID) [PMID 28689657]; H4C12 (BioGRID) [PMID 28689657]; H4C13 (BioGRID) [PMID 28689657]; H4C14 (BioGRID) [PMID 28689657]; H4C15 (BioGRID) [PMID 28689657]; H4C16 (BioGRID) [PMID 28689657].
TLE3 interacts with H4C2 (BioGRID) [PMID 28689657]; H4C3 (BioGRID) [PMID 28689657]; H4C4 (BioGRID) [PMID 28689657]; H4C5 (BioGRID) [PMID 28689657]; H4C6 (BioGRID) [PMID 28689657]; H4C8 (BioGRID) [PMID 28689657]; H4C9 (BioGRID) [PMID 28689657]; HDAC1 (IntAct/BioGRID) [PMID 21666599, 26344197]; HELZ (BioGRID) [PMID 37689310]; HES6 (BioGRID) [PMID 33961781]; HINFP (BioGRID) [PMID 17577209]; HIVEP1 (BioGRID) [PMID 37689310]; HIVEP2 (BioGRID) [PMID 37689310]; HLX (IntAct/BioGRID) [PMID 28514442, 33961781]; HNF1B (IntAct/BioGRID) [PMID 35140242]; HNF4A (BIND) [PMID 14988562]; HNRNPH1 (BioGRID) [PMID 37689310]; HNRNPL (BioGRID) [PMID 28611215]; HOXC13 (BioGRID) [PMID 37689310]; HOXC8 (BioGRID) [PMID 37689310]; HS2ST1 (BioGRID) [PMID 37689310]; IGBP1 (BioGRID) [PMID 22939629]; INO80D (BioGRID) [PMID 37689310]; INTS10 (BioGRID) [PMID 37689310]; INTS13 (BioGRID) [PMID 37689310].
TLE3 interacts with INTS4 (BioGRID) [PMID 37689310]; IRF2BP2 (BioGRID) [PMID 37689310]; ISX (IntAct/BioGRID) [PMID 35140242]; JUND (BioGRID) [PMID 37689310]; KAT6A (BioGRID) [PMID 37689310]; KDM3A (BioGRID) [PMID 37689310]; KHDC4 (BioGRID) [PMID 37689310]; KLC1 (BioGRID) [PMID 22863883]; KLF3 (IntAct/BioGRID) [PMID 35140242]; KLF5 (IntAct/BioGRID) [PMID 35140242, 37689310]; KMT2A (BioGRID) [PMID 37689310]; KMT2D (BioGRID) [PMID 37689310]; KNL1 (BioGRID) [PMID 37689310]; KRTAP15-1 (IntAct/BioGRID) [PMID 32296183]; LCOR (BioGRID) [PMID 37689310]; LDB1 (BioGRID) [PMID 37689310]; LDHC (IntAct/BioGRID) [PMID 28514442, 33961781]; LHX6 (BioGRID) [PMID 26186194]; MAD2L2 (BioGRID) [PMID 37689310]; MAGED1 (BioGRID) [PMID 37689310]; MAML1 (BioGRID) [PMID 37689310]; MAPT (IntAct) [PMID 35063084]; MASTL (BioGRID) [PMID 37689310]; MAX (BIND) [PMID 12808131]; MBNL1 (BioGRID) [PMID 37689310].
TLE3 interacts with MCM3AP (BioGRID) [PMID 37689310]; MED15 (BioGRID) [PMID 37689310]; MED23 (BioGRID) [PMID 37689310]; MFAP4 (BioGRID) [PMID 33961781]; MIDEAS (BioGRID) [PMID 37689310]; MLLT10 (BioGRID) [PMID 37689310]; MLLT6 (BioGRID) [PMID 37689310]; MYBL2 (BioGRID) [PMID 37689310]; MYC (BIND/BioGRID) [PMID 12808131, 30415952]; MYH1 (IntAct/BioGRID) [PMID 28514442, 33961781]; MYH2 (IntAct/BioGRID) [PMID 28514442, 33961781]; MYH3 (IntAct/BioGRID) [PMID 28514442, 33961781]; MYH4 (IntAct/BioGRID) [PMID 28514442, 33961781]; MYH7 (IntAct/BioGRID) [PMID 28514442, 33961781]; MYH8 (IntAct/BioGRID) [PMID 28514442, 33961781]; MYL1 (IntAct/BioGRID) [PMID 28514442, 33961781]; MYL11 (BioGRID) [PMID 33961781]; MYOD1 (IntAct/BioGRID) [PMID 35140242]; NAB2 (BioGRID) [PMID 37689310]; NCOA1 (BioGRID) [PMID 37689310]; NCOA2 (BioGRID) [PMID 37689310]; NCOA3 (BioGRID) [PMID 37689310]; NCOR1 (BioGRID) [PMID 37689310]; NCOR2 (BioGRID) [PMID 37689310]; NDRG1 (IntAct/BioGRID/HPRD) [PMID 17220478].
TLE3 interacts with NFIA (IntAct/BioGRID) [PMID 35140242, 37689310]; NFIB (IntAct/BioGRID) [PMID 35140242, 37689310]; NFIC (IntAct/BioGRID) [PMID 35140242, 37689310]; NFIX (IntAct/BioGRID) [PMID 35140242, 37689310]; NFRKB (BioGRID) [PMID 37689310]; NIPBL (BioGRID) [PMID 37689310]; NKX2-5 (IntAct/BioGRID) [PMID 35140242, 37689310]; NLK (IntAct/BioGRID) [PMID 23602568]; NOTCH1 (IntAct/BioGRID) [PMID 27229929]; NR0B1 (BioGRID) [PMID 37689310]; NR2C2 (BioGRID) [PMID 37689310]; NR3C1 (BioGRID) [PMID 28611094, 31182584]; NRIP1 (IntAct) [PMID 26153859]; NTRK1 (BioGRID) [PMID 25921289]; NUP107 (BioGRID) [PMID 37689310]; NUP35 (BioGRID) [PMID 32344865]; NUP54 (BioGRID) [PMID 37689310]; OSR2 (BioGRID) [PMID 33961781]; OTUD4 (BioGRID) [PMID 37689310]; PAX2 (IntAct/BioGRID) [PMID 35140242]; PAX6 (IntAct/BioGRID) [PMID 35140242]; PAX7 (IntAct/BioGRID) [PMID 35140242]; PAX8 (IntAct/BioGRID) [PMID 35140242]; PAX9 (IntAct/BioGRID) [PMID 35140242]; PAXBP1 (BioGRID) [PMID 37689310].
TLE3 interacts with PCGF3 (DIP) [PMID 25519132]; PCGF5 (DIP) [PMID 25519132]; PCGF6 (DIP) [PMID 25519132]; PEX7 (BioGRID) [PMID 26186194]; PGR (IntAct) [PMID 26153859]; PHC3 (BioGRID) [PMID 37689310]; PIAS1 (BioGRID) [PMID 37689310]; PIN1 (BioGRID) [PMID 16055720]; POLH (BioGRID) [PMID 37689310]; POM121 (BioGRID) [PMID 37689310]; POM121C (BioGRID) [PMID 37689310]; PPA1 (BioGRID) [PMID 26344197]; PPIL2 (BioGRID) [PMID 37689310]; PPM1G (BioGRID) [PMID 22939629]; PPP4R1 (BioGRID) [PMID 37689310]; PRDM1 (IntAct/BioGRID) [PMID 35140242]; PRKN (BioGRID) [PMID 35256949, 35987950]; PROSER1 (BioGRID) [PMID 37689310]; PRPF40B (BioGRID) [PMID 37689310]; PRR12 (BioGRID) [PMID 37689310]; PYGM (IntAct/BioGRID) [PMID 28514442, 33961781]; PYGO2 (BioGRID) [PMID 37689310]; QKI (BioGRID) [PMID 37689310]; QPRT (BioGRID) [PMID 26186194, 33961781]; QRICH1 (BioGRID) [PMID 37689310].
TLE3 interacts with RACK1 (BioGRID) [PMID 37689310]; RAD54L2 (BioGRID) [PMID 37689310]; RAVER1 (BioGRID) [PMID 37689310]; RAVER2 (BioGRID) [PMID 37689310]; RBBP6 (BioGRID) [PMID 37689310]; RBBP8 (BioGRID) [PMID 37689310]; RBM11 (BioGRID) [PMID 37689310]; RBM12 (BioGRID) [PMID 37689310]; RBM14 (DIP/BioGRID) [PMID 25519132, 37689310]; RBM20 (BioGRID) [PMID 37689310]; RBM22 (BioGRID) [PMID 37689310]; RBM4 (BioGRID) [PMID 37689310]; RERE (DIP/BioGRID) [PMID 25519132, 37689310]; RING1 (DIP) [PMID 25519132]; RIPPLY1 (IntAct/BioGRID) [PMID 28514442, 33961781]; RIPPLY2 (IntAct/BioGRID) [PMID 28514442, 33961781]; RIPPLY3 (BioGRID) [PMID 33961781]; RMC1 (IntAct/BioGRID) [PMID 33144569]; RNF2 (DIP) [PMID 25519132]; RNF216 (BioGRID) [PMID 37689310]; RNF6 (BioGRID) [PMID 29374067, 30496760]; RPE (BioGRID) [PMID 26344197]; RUNX1 (BioGRID) [PMID 34551306, 37689310]; RYBP (DIP) [PMID 25519132]; S100A9 (BioGRID) [PMID 22939629].
TLE3 interacts with SAGE1 (BioGRID) [PMID 37689310]; SALL1 (BioGRID) [PMID 34795231]; SAP130 (BioGRID) [PMID 37689310]; SCAF4 (BioGRID) [PMID 37689310]; SCAF8 (BioGRID) [PMID 37689310]; SEC24A (BioGRID) [PMID 22939629]; SENP6 (BioGRID) [PMID 37689310]; SETD2 (BioGRID) [PMID 37689310]; SIX1 (IntAct/BioGRID) [PMID 32296183]; SIX2 (IntAct/BioGRID) [PMID 28514442, 32296183, 33961781]; SIX3 (BIND/HPRD) [PMID 12441302]; SIX4 (BIND) [PMID 12441302]; SIX6 (BioGRID) [PMID 33961781]; SMARCA4 (BioGRID) [PMID 37689310]; SMARCC2 (BioGRID) [PMID 37689310]; SMG7 (BioGRID) [PMID 29395067, 37689310]; SNRPC (BioGRID) [PMID 37689310]; SON (BioGRID) [PMID 37689310]; SOX15 (IntAct/BioGRID) [PMID 35140242]; SOX2 (IntAct/BioGRID) [PMID 28794006, 35140242]; SOX6 (IntAct/BioGRID) [PMID 35140242]; SOX7 (IntAct) [PMID 35016035]; SP7 (IntAct/BioGRID) [PMID 35140242]; SPEN (BioGRID) [PMID 37689310]; SPTBN4 (BioGRID) [PMID 37689310].
TLE3 interacts with SRRM2 (BioGRID) [PMID 37689310]; SRRT (BioGRID) [PMID 37689310]; SRXN1 (BioGRID) [PMID 22939629]; SSBP4 (BioGRID) [PMID 37689310]; STAM (BioGRID) [PMID 26344197]; STARD7 (IntAct/BioGRID) [PMID 26186194, 28514442]; SVEP1 (BioGRID) [PMID 37689310]; TAF1 (BIND) [PMID 12808131]; TAF15 (BioGRID) [PMID 37689310]; TAF4 (BioGRID) [PMID 37689310]; TBC1D4 (BioGRID) [PMID 22863883]; TBR1 (IntAct/BioGRID) [PMID 35140242]; TBX15 (BioGRID) [PMID 37689310]; TBX20 (IntAct/BioGRID) [PMID 26186194, 28514442, 33961781]; TBX3 (BioGRID) [PMID 37689310]; TBXT (IntAct/BioGRID) [PMID 35140242]; TCF12 (BioGRID) [PMID 37689310]; TCF20 (BioGRID) [PMID 37689310]; TCF3 (BioGRID) [PMID 37689310]; TCF4 (BioGRID) [PMID 29374067]; TCF7L2 (BioGRID) [PMID 22304967, 37689310]; TDP2 (BioGRID) [PMID 37689310]; TEAD1 (IntAct/BioGRID) [PMID 35140242, 37689310]; TET2 (BioGRID) [PMID 37689310]; THOC7 (BioGRID) [PMID 37689310].
TLE3 interacts with TLE1 (IntAct/BioGRID/HPRD) [PMID 12397081, 28514442, 33961781, 37689310]; TLE2 (IntAct/BioGRID) [PMID 24981860, 28514442, 33961781, 37689310]; TLE4 (IntAct/BioGRID) [PMID 24981860, 28514442, 33961781]; TLE5 (IntAct/BioGRID) [PMID 17353931, 24981860, 33961781, 37689310]; TLX1 (IntAct/BioGRID) [PMID 35140242]; TLX2 (IntAct/BioGRID) [PMID 35140242]; TLX3 (IntAct/BioGRID) [PMID 35140242]; TNRC18 (BioGRID) [PMID 37689310]; TNRC6A (BioGRID) [PMID 37689310]; TP53 (BioGRID) [PMID 32807901]; TRAF3IP2 (BioGRID) [PMID 37689310]; TRERF1 (BioGRID) [PMID 37689310]; TRPS1 (IntAct/BioGRID) [PMID 26153859, 37689310]; TSHZ3 (BioGRID) [PMID 37689310]; TTN (IntAct/BioGRID) [PMID 28514442, 33961781]; UBA2 (BioGRID) [PMID 22939629]; UBN2 (BioGRID) [PMID 37689310]; UBR5 (BioGRID) [PMID 28689657]; VCP (BioGRID) [PMID 28689657, 29540532]; VENTX (IntAct/BioGRID) [PMID 28514442, 33961781]; VEZF1 (BioGRID) [PMID 37689310]; VIRMA (BioGRID) [PMID 29507755]; VSX1 (IntAct/BioGRID) [PMID 35140242]; WAC (BioGRID) [PMID 37689310]; WDCP (BioGRID) [PMID 37689310].
TLE3 interacts with WDR5 (DIP/BioGRID) [PMID 25519132, 37689310]; XIAP (BioGRID) [PMID 22304967, 29678905, 33903093]; YAF2 (DIP) [PMID 25519132]; ZBTB4 (BioGRID) [PMID 37689310]; ZFHX3 (BioGRID) [PMID 37689310]; ZMIZ1 (BioGRID) [PMID 37689310]; ZMIZ2 (BioGRID) [PMID 37689310]; ZNF207 (BioGRID) [PMID 37689310]; ZNF217 (BioGRID) [PMID 37689310]; ZNF281 (BioGRID) [PMID 37689310]; ZNF318 (BioGRID) [PMID 37689310]; ZNF362 (BioGRID) [PMID 37689310]; ZNF503 (BioGRID) [PMID 37689310]; ZNF608 (DIP/BioGRID) [PMID 25519132, 37689310]; ZNF609 (DIP/BioGRID) [PMID 25519132, 37689310]; ZNF703 (BioGRID) [PMID 37689310]; ZNRD2 (BioGRID) [PMID 22939629]; ZRANB1 (BioGRID) [PMID 35944360]; ZSCAN18 (BioGRID) [PMID 37689310].
TLE3 is in a complex with CUL4B (CORUM) [PMID 17041588]; DDB1 (CORUM) [PMID 17041588]; TBX20 (CORUM) [PMID 24024827].